Disease: Raynaud-Claes syndrome
Species: Rattus norvegicus
Database: Rat Genome Database disease ontology annotations
Description: A syndromic X-linked intellectual disability characterized by borderline to severe intellectual disability, impaired language development, and variable additional features including; behavioral problems, psychiatric disorders, seizures, progressive ataxia, brain abnormalities, and facial dysmorphisms that has material basis in heterozygous or hemizygous mutation in the CLCN4 gene on chromosome Xp22.2.
Identifier: DOID:0112060
Synonyms: CLCN4-RELATED CONDITION; CLCN4-RELATED DISORDER; CLCN4-RELATED X-LINKED INTELLECTUAL DISABILITY SYNDROME; INTELLECTUAL DISABILITY, X-LINKED 49; mental retardation, X-linked 15; mental retardation, X-linked 49
Parent terms: is a syndromic X-linked intellectual disability; is a X-linked dominant disease
Evidence codes: ISO sequence orthology

Genes annotated directly (1):
- Clcn4 (Cl-/H+ antiporter 4): ISO from OMIM; ISO from ClinVar PMID:19377476
